Organism: Xenopus tropicalis
Source: Gene Ontology annotations
Aspect: biological process
Evidence codes: IEA electronic annotation

Genes annotated directly (1):
- kdm1a (lysine (K)-specific demethylase 1A): acts upstream of or within, IEA

Further genes annotated to more specific terms (1):
dct

GO term: positive regulation of neural precursor cell proliferation
Any process that activates or increases the frequency, rate or extent of neural precursor cell proliferation.
Identifier: GO:2000179
Parent terms: is a positive regulation of cell population proliferation; is a regulation of neural precursor cell proliferation
Regulates: positively regulates neural precursor cell proliferation
Child terms with annotated genes: positive regulation of neuroblast proliferation (1)
